KAT2A_ENCODE
Homo sapiens, Enrichr library ENCODE and ChEA Consensus TFs from ChIP-X

Set type: target genes near binding peaks of a transcription factor in ChIP experiments

Genes (90):
- UBAC2 (UBA domain containing 2)
- GOLT1B (golgi transport 1B)
- LIAS (lipoic acid synthetase)
- FADD (Fas associated via death domain)
- SNORA78 (small nucleolar RNA, H/ACA box 78)
- CSNK1D (casein kinase 1 delta)
- MRPL15 (mitochondrial ribosomal protein L15)
- TRAF7 (TNF receptor associated factor 7)
- HSP90B1 (heat shock protein 90 beta family member 1)
- GABPB1 (GA binding protein transcription factor subunit beta 1)
- SNORA61 (small nucleolar RNA, H/ACA box 61)
- ERH (ERH mRNA splicing and mitosis factor)
- LRSAM1 (leucine rich repeat and sterile alpha motif containing 1)
- RPL24 (ribosomal protein L24)
- ARMC5 (armadillo repeat containing 5)
- CALM2 (calmodulin 2)
- SNORA44 (small nucleolar RNA, H/ACA box 44)
- NUP214 (nucleoporin 214)
- RPL34 (ribosomal protein L34)
- SNORD68 (small nucleolar RNA, C/D box 68)
- TARBP2 (TARBP2 subunit of RISC loading complex)
- RPL15 (ribosomal protein L15)
- PCBP1 (poly(rC) binding protein 1)
- SNRPA (small nuclear ribonucleoprotein polypeptide A)
- PHF14 (PHD finger protein 14)
- NKIRAS1 (NFKB inhibitor interacting Ras like 1)
- ZWILCH (zwilch kinetochore protein)
- PTMA (prothymosin alpha)
- RPS6 (ribosomal protein S6)
- RPL18 (ribosomal protein L18)
- RPL36 (ribosomal protein L36)
- SLC39A9 (solute carrier family 39 member 9)
- RPL31 (ribosomal protein L31)
- SNHG9 (small nucleolar RNA host gene 9)
- UCHL5 (ubiquitin C-terminal hydrolase L5)
- CTNNB1 (catenin beta 1)
- RBM26 (RNA binding motif protein 26)
- HSP90AB1 (heat shock protein 90 alpha family class B member 1)
- KDM5C (lysine demethylase 5C)
- RECQL (RecQ like helicase)
- AKIRIN2 (akirin 2)
- RPL6 (ribosomal protein L6)
- ZNFX1 (zinc finger NFX1-type containing 1)
- SPHK2 (sphingosine kinase 2)
- RPL32 (ribosomal protein L32)
- NACA (nascent polypeptide associated complex subunit alpha)
- RPS7 (ribosomal protein S7)
- RPL29 (ribosomal protein L29)
- ATF5 (activating transcription factor 5)
- RPL4 (ribosomal protein L4)
- SCAF1 (SR-related CTD associated factor 1)
- RPL27 (ribosomal protein L27)
- RPS3 (ribosomal protein S3)
- PAN2 (poly(A) specific ribonuclease subunit PAN2)
- RO60 (Ro60, Y RNA binding protein)
- NUP62 (nucleoporin 62)
- EEF1G (eukaryotic translation elongation factor 1 gamma)
- WDR74 (WD repeat domain 74)
- HSPA5 (heat shock protein family A (Hsp70) member 5)
- IL4I1 (interleukin 4 induced 1)
- EIF4G3 (eukaryotic translation initiation factor 4 gamma 3)
- CLTC (clathrin heavy chain)
- TMEM258 (transmembrane protein 258)
- NUP155 (nucleoporin 155)
- PPCDC (phosphopantothenoylcysteine decarboxylase)
- SNORD55 (small nucleolar RNA, C/D box 55)
- RPL9 (ribosomal protein L9)
- TUT1 (terminal uridylyl transferase 1, U6 snRNA-specific)
- RPL11 (ribosomal protein L11)
- PPP2R2A (protein phosphatase 2 regulatory subunit Balpha)
- RRAS (RAS related)
- EIF3D (eukaryotic translation initiation factor 3 subunit D)
- RPS8 (ribosomal protein S8)
- EGR1 (early growth response 1)
- RPS2 (ribosomal protein S2)
- FEN1 (flap structure-specific endonuclease 1)
- CALM1 (calmodulin 1)
- RPL37 (ribosomal protein L37)
- SNORA7A (small nucleolar RNA, H/ACA box 7A)
- SNHG12 (small nucleolar RNA host gene 12)
- GBA1 (glucosylceramidase beta 1)
- RPS15 (ribosomal protein S15)
- SNORA16A (small nucleolar RNA, H/ACA box 16A)
- RPL12 (ribosomal protein L12)
- ZC3H10 (zinc finger CCCH-type containing 10)
- SNORD15A (small nucleolar RNA, C/D box 15A)
- RPL5 (ribosomal protein L5)
- RPL13 (ribosomal protein L13)
- SNORA64 (small nucleolar RNA, H/ACA box 64)
- CFL1 (cofilin 1)
